GO term: collagen catabolic process
Species: Sus scrofa
Database: Gene Ontology annotations
Description: The proteolytic chemical reactions and pathways resulting in the breakdown of collagen in the extracellular matrix, usually carried out by proteases secreted by nearby cells.
Identifier: GO:0030574
Synonyms: collagen breakdown; collagen catabolism; collagen degradation
Parent terms: is a catabolic process; is a collagen metabolic process
Aspect: biological process
Evidence codes: IBA biological aspect of ancestor; IEA electronic annotation; ISS sequence or structural similarity

Genes annotated directly (4):
- MMP13 (matrix metallopeptidase 13): involved in, IBA; IEA
- MMP2 (matrix metallopeptidase 2): involved in, IBA; IEA
- CTSV (cathepsin V): involved in, ISS
- MMP9 (matrix metallopeptidase 9): involved in, IBA; IEA

Genes annotated directly: involved in, IBA (17):
MMP1 MMP11 MMP12 MMP14 MMP15 MMP16 MMP17 MMP19 MMP20 MMP23 MMP24 MMP25 MMP27 MMP28 MMP3 MMP7 MMP8

Genes annotated directly: involved in, IEA (4):
- CTSL (cathepsin L)
- CTSK (cathepsin K)
- CTSS (cathepsin S)
- MRC2 (mannose receptor C-type 2)
